GO term: establishment of RNA localization to telomere
Species: Homo sapiens
Database: Gene Ontology annotations
Description: The directed movement of RNA to a specific location in the telomeric region of a chromosome.
Identifier: GO:0097694
Synonyms: establishment of RNA localisation to telomere
Parent terms: is a establishment of RNA localization
Aspect: biological process
Evidence codes: IMP mutant phenotype

Genes annotated directly (2):
- ATR (ATR checkpoint kinase): involved in, IMP PMID:26586433
- ATM (ATM serine/threonine kinase): involved in, IMP (occurs in chromosome, telomeric region) PMID:26586433
